# miRNA metabolic process (GO:0010586)

Organism: Homo sapiens
Source: miEAA, GO Annotations indirect mature

microRNAs (392):
hsa-let-7a-5p hsa-let-7b-5p hsa-let-7c-5p hsa-let-7d-5p hsa-let-7e-5p hsa-let-7f-5p hsa-let-7g-5p hsa-let-7i-5p hsa-miR-101-3p hsa-miR-103a-3p hsa-miR-106a-3p hsa-miR-106b-5p hsa-miR-107 hsa-miR-1180-3p hsa-miR-1184 hsa-miR-122-5p hsa-miR-1224-5p hsa-miR-1226-5p hsa-miR-1233-5p hsa-miR-1237-5p hsa-miR-1243 hsa-miR-1245b-3p hsa-miR-1249-5p hsa-miR-1251-3p hsa-miR-1252-5p
hsa-miR-1253 hsa-miR-1256 hsa-miR-125b-5p hsa-miR-1263 hsa-miR-1266-3p hsa-miR-1271-5p hsa-miR-1273h-5p hsa-miR-1276 hsa-miR-1277-5p hsa-miR-128-1-5p hsa-miR-128-2-5p hsa-miR-1298-3p hsa-miR-1301-3p hsa-miR-1304-3p hsa-miR-130a-3p hsa-miR-130b-3p hsa-miR-1321 hsa-miR-133a-3p hsa-miR-133b hsa-miR-1343-3p hsa-miR-142-3p hsa-miR-143-3p hsa-miR-143-5p hsa-miR-145-5p hsa-miR-1468-3p
hsa-miR-148a-3p hsa-miR-148a-5p hsa-miR-148b-3p hsa-miR-148b-5p hsa-miR-149-3p hsa-miR-149-5p hsa-miR-152-3p hsa-miR-1538 hsa-miR-154-5p hsa-miR-155-5p hsa-miR-15a-5p hsa-miR-15b-5p hsa-miR-16-5p hsa-miR-17-5p hsa-miR-182-5p hsa-miR-183-5p hsa-miR-185-5p hsa-miR-186-5p hsa-miR-18a-3p hsa-miR-18a-5p hsa-miR-1908-5p hsa-miR-190a-3p hsa-miR-192-5p hsa-miR-195-5p hsa-miR-196a-5p
hsa-miR-19a-3p hsa-miR-19b-3p hsa-miR-200a-3p hsa-miR-202-3p hsa-miR-203a-3p hsa-miR-21-5p hsa-miR-2110 hsa-miR-2115-3p hsa-miR-215-5p hsa-miR-216a-5p hsa-miR-216b-5p hsa-miR-218-5p hsa-miR-219a-2-3p hsa-miR-219b-3p hsa-miR-221-3p hsa-miR-222-3p hsa-miR-2278 hsa-miR-24-3p hsa-miR-26a-5p hsa-miR-27a-3p hsa-miR-27b-3p hsa-miR-296-3p hsa-miR-29a-3p hsa-miR-29c-3p hsa-miR-301a-3p
hsa-miR-301b-3p hsa-miR-302f hsa-miR-30b-3p hsa-miR-30c-1-3p hsa-miR-30c-2-3p hsa-miR-31-3p hsa-miR-3117-3p hsa-miR-3135b hsa-miR-3141 hsa-miR-3150b-3p hsa-miR-3156-5p hsa-miR-3169 hsa-miR-3170 hsa-miR-3175 hsa-miR-3185 hsa-miR-3191-3p hsa-miR-3192-5p hsa-miR-3201 hsa-miR-328-5p hsa-miR-329-5p hsa-miR-331-3p hsa-miR-335-3p hsa-miR-335-5p hsa-miR-34c-3p hsa-miR-3606-3p
hsa-miR-3606-5p hsa-miR-3613-3p hsa-miR-3613-5p hsa-miR-3614-5p hsa-miR-3615 hsa-miR-3616-3p hsa-miR-3646 hsa-miR-3648 hsa-miR-3652 hsa-miR-3662 hsa-miR-3666 hsa-miR-3667-3p hsa-miR-3686 hsa-miR-3689a-3p hsa-miR-3689b-3p hsa-miR-3689c hsa-miR-374a-5p hsa-miR-376a-5p hsa-miR-377-3p hsa-miR-377-5p hsa-miR-378c hsa-miR-378j hsa-miR-382-5p hsa-miR-383-5p hsa-miR-3908
hsa-miR-3915 hsa-miR-3927-3p hsa-miR-3928-3p hsa-miR-3935 hsa-miR-3976 hsa-miR-410-3p hsa-miR-425-3p hsa-miR-425-5p hsa-miR-4270 hsa-miR-4271 hsa-miR-4282 hsa-miR-4286 hsa-miR-4295 hsa-miR-4306 hsa-miR-4311 hsa-miR-432-3p hsa-miR-4325 hsa-miR-4418 hsa-miR-4423-5p hsa-miR-4430 hsa-miR-4441 hsa-miR-4458 hsa-miR-4468 hsa-miR-4473 hsa-miR-4495
hsa-miR-4500 hsa-miR-4503 hsa-miR-4505 hsa-miR-4510 hsa-miR-452-3p hsa-miR-4524a-3p hsa-miR-454-3p hsa-miR-454-5p hsa-miR-455-5p hsa-miR-4644 hsa-miR-4653-3p hsa-miR-4660 hsa-miR-4667-5p hsa-miR-4668-5p hsa-miR-4671-3p hsa-miR-4677-3p hsa-miR-4679 hsa-miR-4685-5p hsa-miR-4689 hsa-miR-4693-3p hsa-miR-4700-5p hsa-miR-4705 hsa-miR-4708-5p hsa-miR-4721 hsa-miR-4723-5p
hsa-miR-4725-3p hsa-miR-4728-5p hsa-miR-4731-5p hsa-miR-4739 hsa-miR-4745-3p hsa-miR-4747-5p hsa-miR-4756-5p hsa-miR-4759 hsa-miR-4761-3p hsa-miR-4769-3p hsa-miR-4770 hsa-miR-4773 hsa-miR-4775 hsa-miR-4784 hsa-miR-4791 hsa-miR-497-5p hsa-miR-498-5p hsa-miR-5008-3p hsa-miR-5011-5p hsa-miR-504-3p hsa-miR-5047 hsa-miR-509-3-5p hsa-miR-509-5p hsa-miR-5093 hsa-miR-513a-3p
hsa-miR-513a-5p hsa-miR-513c-3p hsa-miR-5196-5p hsa-miR-5197-3p hsa-miR-519a-3p hsa-miR-519b-3p hsa-miR-519c-3p hsa-miR-539-3p hsa-miR-548a-3p hsa-miR-548a-5p hsa-miR-548ab hsa-miR-548ac hsa-miR-548ad-5p hsa-miR-548ae-3p hsa-miR-548ae-5p hsa-miR-548ah-3p hsa-miR-548aj-3p hsa-miR-548aj-5p hsa-miR-548ak hsa-miR-548am-3p hsa-miR-548am-5p hsa-miR-548ap-5p hsa-miR-548aq-3p hsa-miR-548aq-5p hsa-miR-548ar-3p
hsa-miR-548ar-5p hsa-miR-548as-5p hsa-miR-548au-5p hsa-miR-548av-3p hsa-miR-548aw hsa-miR-548ay-5p hsa-miR-548az-3p hsa-miR-548b-5p hsa-miR-548bb-3p hsa-miR-548bb-5p hsa-miR-548c-5p hsa-miR-548d-3p hsa-miR-548d-5p hsa-miR-548e-3p hsa-miR-548f-3p hsa-miR-548f-5p hsa-miR-548g-5p hsa-miR-548h-3p hsa-miR-548h-5p hsa-miR-548i hsa-miR-548j-3p hsa-miR-548j-5p hsa-miR-548n hsa-miR-548o-5p hsa-miR-548w
hsa-miR-548x-3p hsa-miR-548x-5p hsa-miR-548y hsa-miR-548z hsa-miR-5572 hsa-miR-5586-3p hsa-miR-5587-5p hsa-miR-559 hsa-miR-5680 hsa-miR-5681a hsa-miR-5683 hsa-miR-5690 hsa-miR-5698 hsa-miR-5701 hsa-miR-5787 hsa-miR-581 hsa-miR-582-5p hsa-miR-586 hsa-miR-590-3p hsa-miR-593-5p hsa-miR-6071 hsa-miR-6073 hsa-miR-6086 hsa-miR-6088 hsa-miR-6127
hsa-miR-6129 hsa-miR-6130 hsa-miR-6133 hsa-miR-615-3p hsa-miR-629-5p hsa-miR-637 hsa-miR-6499-3p hsa-miR-6501-5p hsa-miR-6507-5p hsa-miR-651-3p hsa-miR-655-5p hsa-miR-663a hsa-miR-6731-5p hsa-miR-6734-3p hsa-miR-6736-3p hsa-miR-6737-3p hsa-miR-6737-5p hsa-miR-6742-3p hsa-miR-6752-5p hsa-miR-6754-5p hsa-miR-6756-5p hsa-miR-6760-5p hsa-miR-6766-5p hsa-miR-6778-5p hsa-miR-6779-5p
hsa-miR-6780a-3p hsa-miR-6780a-5p hsa-miR-6780b-5p hsa-miR-6783-3p hsa-miR-6785-5p hsa-miR-6787-3p hsa-miR-6787-5p hsa-miR-6788-5p hsa-miR-6792-5p hsa-miR-6795-5p hsa-miR-6797-5p hsa-miR-6799-5p hsa-miR-6800-5p hsa-miR-6804-5p hsa-miR-6805-5p hsa-miR-6812-3p hsa-miR-6812-5p hsa-miR-6817-5p hsa-miR-6819-5p hsa-miR-6828-3p hsa-miR-6831-5p hsa-miR-6837-5p hsa-miR-6838-3p hsa-miR-6839-5p hsa-miR-6842-5p
hsa-miR-6846-5p hsa-miR-6848-5p hsa-miR-6852-5p hsa-miR-6855-5p hsa-miR-6858-5p hsa-miR-6868-3p hsa-miR-6870-5p hsa-miR-6874-3p hsa-miR-6877-5p hsa-miR-6878-5p hsa-miR-6881-5p hsa-miR-6883-3p hsa-miR-6883-5p hsa-miR-6885-5p hsa-miR-6887-5p hsa-miR-6889-3p hsa-miR-6890-3p hsa-miR-7106-5p hsa-miR-7109-5p hsa-miR-7110-3p hsa-miR-7110-5p hsa-miR-7111-5p hsa-miR-7155-5p hsa-miR-7157-3p hsa-miR-7160-3p
hsa-miR-744-3p hsa-miR-744-5p hsa-miR-8069 hsa-miR-8083 hsa-miR-8085 hsa-miR-8089 hsa-miR-877-3p hsa-miR-889-3p hsa-miR-9-5p hsa-miR-92a-3p hsa-miR-92b-3p hsa-miR-92b-5p hsa-miR-939-3p hsa-miR-940 hsa-miR-9500 hsa-miR-96-5p hsa-miR-98-5p
